Gene set: LYSP100-associated nuclear domain
Species: Homo sapiens
Database: Enrichr library Jensen COMPARTMENTS
Set type: proteins located in a subcellular compartment
Resource: http://compartments.jensenlab.org/

Genes (116):
- DEFB1 (defensin beta 1)
- AAAS (aladin WD repeat nucleoporin)
- CST7 (cystatin F)
- NT5C (5', 3'-nucleotidase, cytosolic)
- ST8SIA1 (ST8 alpha-N-acetyl-neuraminide alpha-2,8-sialyltransferase 1)
- MOG (myelin oligodendrocyte glycoprotein)
- ZC3HAV1 (zinc finger CCCH-type containing, antiviral 1)
- DNAJA3 (DnaJ heat shock protein family (Hsp40) member A3)
- CSTB (cystatin B)
- ADAM28 (ADAM metallopeptidase domain 28)
- GPR161 (G protein-coupled receptor 161)
- TPP2 (tripeptidyl peptidase 2)
- RFXANK (regulatory factor X associated ankyrin containing protein)
- MMP20 (matrix metallopeptidase 20)
- UNC93B1 (unc-93B1 regulator of TLR signaling)
- SP100 (SP100 nuclear body protein)
- RND1 (Rho family GTPase 1)
- GRIK5 (glutamate ionotropic receptor kainate type subunit 5)
- SLC6A6 (solute carrier family 6 member 6)
- ENAM (enamelin)
- RPL31 (ribosomal protein L31)
- CTSK (cathepsin K)
- MYOM2 (myomesin 2)
- CAMK2B (calcium/calmodulin dependent protein kinase II beta)
- DDX3X (DEAD-box helicase 3 X-linked)
- ADAM8 (ADAM metallopeptidase domain 8)
- TRS-TGA2
- BEAN1 (brain expressed associated with NEDD4 1)
- CTSF (cathepsin F)
- ARR3 (arrestin 3)
- NISCH (nischarin)
- CTSB (cathepsin B)
- AFDN (afadin, adherens junction formation factor)
- SP140 (SP140 nuclear body protein)
- MYCL (MYCL proto-oncogene, bHLH transcription factor)
- PRAM1 (PML-RARA regulated adaptor molecule 1)
- RPL34 (ribosomal protein L34)
- CPA4 (carboxypeptidase A4)
- TFEC (transcription factor EC)
- SLPI (secretory leukocyte peptidase inhibitor)
- PPT2 (palmitoyl-protein thioesterase 2)
- SLC26A5 (solute carrier family 26 member 5)
- CTSV (cathepsin V)
- ST6GALNAC1 (ST6 N-acetylgalactosaminide alpha-2,6-sialyltransferase 1)
- CST4 (cystatin S)
- ODF1 (outer dense fiber of sperm tails 1)
- CTSD (cathepsin D)
- SULT1A3 (sulfotransferase family 1A member 3)
- DDX3Y (DEAD-box helicase 3 Y-linked)
- PNKD (PNKD metallo-beta-lactamase domain containing)
- SORBS1 (sorbin and SH3 domain containing 1)
- CTSG (cathepsin G)
- IFI30 (IFI30 lysosomal thiol reductase)
- CD48 (CD48 molecule)
- ST6GALNAC3 (ST6 N-acetylgalactosaminide alpha-2,6-sialyltransferase 3)
- ST3GAL1 (ST3 beta-galactoside alpha-2,3-sialyltransferase 1)
- SHB (SH2 domain containing adaptor protein B)
- ELN (elastin)
- NKX2-8 (NK2 homeobox 8)
- UBASH3A (ubiquitin associated and SH3 domain containing A)
- RARA (retinoic acid receptor alpha)
- TYRP1 (tyrosinase related protein 1)
- MMP13 (matrix metallopeptidase 13)
- ST6GAL2 (ST6 beta-galactoside alpha-2,6-sialyltransferase 2)
- ST8SIA4 (ST8 alpha-N-acetyl-neuraminide alpha-2,8-sialyltransferase 4)
- POU4F1 (POU class 4 homeobox 1)
- CTSL (cathepsin L)
- SALL4 (spalt like transcription factor 4)
- STRBP (spermatid perinuclear RNA binding protein)
- TAC4 (tachykinin precursor 4)
- PAX9 (paired box 9)
- ST6GALNAC2 (ST6 N-acetylgalactosaminide alpha-2,6-sialyltransferase 2)
- ELF4 (E74 like ETS transcription factor 4)
- OTX1 (orthodenticle homeobox 1)
- MARK4 (microtubule affinity regulating kinase 4)
- CTSH (cathepsin H)
- ST8SIA6 (ST8 alpha-N-acetyl-neuraminide alpha-2,8-sialyltransferase 6)
- PSMB11 (proteasome subunit beta 11)
- DRD4 (dopamine receptor D4)
- CD109 (CD109 molecule)
- TMBIM4 (transmembrane BAX inhibitor motif containing 4)
- ELANE (elastase, neutrophil expressed)
- CHN2 (chimerin 2)
- ADAM17 (ADAM metallopeptidase domain 17)
- SERPINB4 (serpin family B member 4)
- CTSZ (cathepsin Z)
- SIGLEC12 (sialic acid binding Ig like lectin 12)
- LRBA (LPS responsive beige-like anchor protein)
- PRX (periaxin)
- ADAM12 (ADAM metallopeptidase domain 12)
- CSTA (cystatin A)
- CYP2C19 (cytochrome P450 family 2 subfamily C member 19)
- CST2 (cystatin SA)
- ST6GALNAC5 (ST6 N-acetylgalactosaminide alpha-2,6-sialyltransferase 5)
- ST6GALNAC4 (ST6 N-acetylgalactosaminide alpha-2,6-sialyltransferase 4)
- MMP19 (matrix metallopeptidase 19)
- MAG (myelin associated glycoprotein)
- LGMN (legumain)
- CSNK1A1 (casein kinase 1 alpha 1)
- DAND5 (DAN domain BMP antagonist family member 5)
- CABP1 (calcium binding protein 1)
- CABP5 (calcium binding protein 5)
- ARID3A (AT-rich interaction domain 3A)
- SIX3 (SIX homeobox 3)
- SERPINB3 (serpin family B member 3)
- CYP2A6 (cytochrome P450 family 2 subfamily A member 6)
- AMBN (ameloblastin)
- CPA3 (carboxypeptidase A3)
- SLC6A4 (solute carrier family 6 member 4)
- TFDP3 (transcription factor Dp family member 3)
- ST6GAL1 (ST6 beta-galactoside alpha-2,6-sialyltransferase 1)
- CTSC (cathepsin C)
- ST6GALNAC6 (ST6 N-acetylgalactosaminide alpha-2,6-sialyltransferase 6)
- CST3 (cystatin C)
- CTSS (cathepsin S)
- BLMH (bleomycin hydrolase)
